Organism: Caenorhabditis elegans
Source: WormBase phenotype annotations

Genes whose perturbation gives this phenotype (2):
- nhr-2 (Nuclear hormone receptor family member nhr-2): (RNAi) WBPaper00002779
- sqt-3 (Collagen triple helix repeat protein;Cuticle collagen 1): (allele) WBPaper00067796

Phenotype: squat
Squat animals are dumpy as homozygotes, but roll as heterozygotes.
Identifier: WBPhenotype:0000021
Parent terms: is a body size variant
